# Chat complex (CHAT)

Organism: Drosophila melanogaster
Source: FlyBase gene groups

Members (5):
- Ada3 (transcriptional Adaptor 3)
- Sgf29 (SAGA-associated factor 29kDa)
- Ada2b (transcriptional Adaptor 2b)
- Gcn5 (Gcn5 acetyltransferase)
- chif (chiffon)

Identifier: FBgg0001749
Parent terms: subgroup of Gcn5-containing complexes (GCN5)
